Organism: Homo sapiens
Source: miEAA, NPInter mature

microRNAs (124):
- hsa-miR-4262
- hsa-miR-570-3p
- hsa-miR-603
- hsa-miR-1323
- hsa-miR-142-3p
- hsa-miR-802
- hsa-miR-559
- hsa-miR-580-3p
- hsa-miR-187-3p
- hsa-miR-106a-3p
- hsa-miR-3148
- hsa-miR-770-5p
- hsa-miR-543
- hsa-miR-200b-3p
- hsa-miR-3134
- hsa-miR-19b-2-5p
- hsa-miR-885-3p
- hsa-miR-606
- hsa-miR-4279
- hsa-miR-1208
- hsa-miR-369-3p
- hsa-miR-19b-1-5p
- hsa-miR-548e-3p
- hsa-miR-586
- hsa-miR-3185
- hsa-miR-10a-3p
- hsa-miR-3183
- hsa-miR-374b-3p
- hsa-miR-384
- hsa-miR-335-3p
- hsa-miR-576-3p
- hsa-miR-597-5p
- hsa-miR-941
- hsa-miR-452-3p
- hsa-miR-181b-5p
- hsa-miR-1252-5p
- hsa-miR-875-3p
- hsa-miR-507
- hsa-miR-183-3p
- hsa-miR-548x-3p
- hsa-miR-548a-3p
- hsa-miR-431-3p
- hsa-miR-545-3p
- hsa-miR-548k
- hsa-miR-7-2-3p
- hsa-miR-221-3p
- hsa-miR-2053
- hsa-miR-1248
- hsa-miR-3143
- hsa-miR-548o-3p
- hsa-miR-139-3p
- hsa-miR-26a-1-3p
- hsa-miR-651-5p
- hsa-miR-181c-3p
- hsa-miR-200a-3p
- hsa-miR-568
- hsa-miR-101-3p
- hsa-miR-582-3p
- hsa-miR-433-3p
- hsa-miR-105-3p
- hsa-miR-873-5p
- hsa-miR-3121-3p
- hsa-miR-208a-3p
- hsa-miR-1299
- hsa-miR-2116-3p
- hsa-miR-1226-3p
- hsa-miR-4307
- hsa-miR-642a-5p
- hsa-miR-149-3p
- hsa-miR-5590-3p
- hsa-miR-155-3p
- hsa-miR-30e-3p
- hsa-miR-502-3p
- hsa-miR-1272
- hsa-miR-383-5p
- hsa-miR-19a-3p
- hsa-miR-302c-3p
- hsa-miR-655-3p
- hsa-miR-208b-3p
- hsa-miR-501-3p
- hsa-miR-374a-3p
- hsa-miR-194-5p
- hsa-miR-181d-5p
- hsa-miR-889-3p
- hsa-miR-338-3p
- hsa-miR-424-3p
- hsa-miR-3163
- hsa-miR-498-5p
- hsa-miR-653-5p
- hsa-miR-497-3p
- hsa-miR-3201
- hsa-miR-509-3p
- hsa-miR-323a-3p
- hsa-miR-661
- hsa-miR-1206
- hsa-miR-1279
- hsa-miR-26a-2-3p
- hsa-miR-548f-3p
- hsa-miR-1267
- hsa-miR-1246
- hsa-miR-548g-3p
- hsa-miR-146a-3p
- hsa-miR-589-3p
- hsa-miR-409-3p
- hsa-miR-548v
- hsa-miR-548d-3p
- hsa-miR-573
- hsa-miR-382-3p
- hsa-miR-2054
- hsa-miR-141-3p
- hsa-miR-569
- hsa-miR-222-3p
- hsa-miR-138-2-3p
- hsa-miR-495-3p
- hsa-miR-181a-3p
- hsa-miR-548s
- hsa-miR-493-3p
- hsa-miR-577
- hsa-miR-490-3p
- hsa-miR-4267
- hsa-miR-2115-3p
- hsa-miR-376b-3p
- hsa-miR-1261
- hsa-miR-144-3p

microRNA set: FOS
